# mRNA Splicing - Minor Pathway

Organism: Homo sapiens
Source: Harmonizome dataset Reactome Pathways 2014
Set type: pathway

Genes (42):
SF3B4, SNRPG, SNU13, SNRPE, SNRPB, SRSF6, POLR2G, PRPF6, SF3B1, POLR2E, GTF2F2, SRSF2, SNRNP200, POLR2H, SNRNP40, SRSF7, SNRPD1, SF3B3, POLR2L, PRPF8, SNRPD3, NCBP1, LSM2, NCBP2, POLR2B,
DDX23, POLR2D, GTF2F1, POLR2I, SF3B6, POLR2J, SNRPD2, POLR2F, SRSF1, TXNL4A, POLR2A, SF3B5, POLR2K, POLR2C, EFTUD2, SNRPF, SF3B2

Link: http://www.reactome.org/PathwayBrowser/#/R-HSA-72165
